Casein kinase II alpha prime (CSNK2A2)
Therapeutic Target Database, patented-recorded target

Gene: CSNK2A2
Synonyms: Casein kinase II subunit alpha'; CK2A2; CK II alpha'
Class: Kinase
EC number: EC 2.7.11.1
Function: Regulates numerous cellular processes, such as cell cycle progression, apoptosis and transcription, as well as viral infection. May act as a regulatory node which integrates and coordinates numerous signals leading to an appropriate cellular response. During mitosis, functions as a component of the p53/TP53-dependent spindle assembly checkpoint (SAC) that maintains cyclin-B-CDK1 activity and G2 arrest in response to spindle damage. Also required for p53/TP53-mediated apoptosis, phosphorylating 'Ser-392' of p53/TP53 following UV irradiation. Can also negatively regulate apoptosis. Phosphorylates the caspases CASP9 and CASP2 and the apoptotic regulator NOL3. Phosphorylation protects CASP9 from cleavage and activation by CASP8, and inhibits the dimerization of CASP2 and activation of CASP8. Regulates transcription by direct phosphorylation of RNA polymerases I, II, III and IV. Also phosphorylates and regulates numerous transcription factors including NF-kappa-B, STAT1, CREB1, IRF1, IRF2, ATF1, SRF, MAX, JUN, FOS, MYC and MYB. Phosphorylates Hsp90 and its co-chaperones FKBP4 and CDC37, which is essential for chaperone function. Regulates Wnt signaling by phosphorylating CTNNB1 and the transcription factor LEF1. Acts as an ectokinase that phosphorylates several extracellular proteins. During viral infection, phosphorylates various proteins involved in the viral life cycles of EBV, HSV, HBV, HCV, HIV, CMV and HPV. Catalytic subunit of a constitutively active serine/threonine-protein kinase complex that phosphorylates a large number of substrates containing acidic residues C-terminal to the phosphorylated serine or threonine.

Drugs by highest clinical status
Patented: US8940736, 6 (inhibitor); US8940736, 23 (inhibitor); US8791257, 38 (inhibitor); US8791257, 4 (inhibitor); US8791257, 17 (inhibitor); US8940736, 7 (inhibitor)
Investigative: PMID22115617C2c (inhibitor)
